GO term: mannose-ethanolamine phosphotransferase activity
Species: Arabidopsis thaliana
Database: Gene Ontology annotations
Description: Catalysis of the transfer of ethanolamine phosphate to a mannose residue in the GPI lipid precursor.
Identifier: GO:0051377
Synonyms: addition of ethanolamine phosphate to mannose of GPI precursor; EtN-P transferase activity
Parent terms: is a phosphotransferase activity, for other substituted phosphate groups
Aspect: molecular function
Evidence codes: IBA biological aspect of ancestor; IEA electronic annotation

Genes annotated directly (3):
- AT3G01380 (sulfatase and phosphatidylinositolglycan class N domain-containing protein): enables, IEA; IBA
- AT5G17250 (Alkaline-phosphatase-like family protein): enables, IEA; IBA
- AT2G22530 (Alkaline-phosphatase-like family protein): enables, IEA; IBA
